microRNA set: SYNC
Species: Homo sapiens
Database: miEAA, NPInter mature

microRNAs (54):
hsa-miR-10a-3p hsa-miR-10b-3p hsa-miR-1252-5p hsa-miR-1302 hsa-miR-136-3p hsa-miR-140-3p hsa-miR-15b-3p hsa-miR-17-3p hsa-miR-183-3p hsa-miR-186-3p hsa-miR-203a-3p hsa-miR-219a-1-3p hsa-miR-223-3p hsa-miR-224-3p hsa-miR-297 hsa-miR-29b-1-5p hsa-miR-29b-2-5p hsa-miR-302b-3p hsa-miR-302d-3p hsa-miR-31-3p hsa-miR-3119 hsa-miR-3122 hsa-miR-3140-3p hsa-miR-3144-3p hsa-miR-3149
hsa-miR-3161 hsa-miR-3171 hsa-miR-33a-3p hsa-miR-362-3p hsa-miR-373-3p hsa-miR-377-3p hsa-miR-380-3p hsa-miR-382-3p hsa-miR-4266 hsa-miR-4282 hsa-miR-4298 hsa-miR-4307 hsa-miR-455-3p hsa-miR-500a-3p hsa-miR-500b-5p hsa-miR-501-3p hsa-miR-502-3p hsa-miR-505-3p hsa-miR-514a-3p hsa-miR-520f-3p hsa-miR-522-3p hsa-miR-548c-3p hsa-miR-548o-3p hsa-miR-567 hsa-miR-571
hsa-miR-616-3p hsa-miR-643 hsa-miR-651-5p hsa-miR-659-3p
